# nucleobase-containing small molecule interconversion

Organism: Aspergillus nidulans FGSC A4
Source: Gene Ontology annotations
Aspect: biological process
Evidence codes: IBA biological aspect of ancestor

The chemical reactions and pathways by which a nucleobase, nucleoside or nucleotide small molecule is synthesized from another nucleobase, nucleoside or nucleotide small molecule.

Genes annotated directly (1):
- ANIA_11124 (putative dUTPase): involved in, IBA

Identifier: GO:0015949
Parent terms: is a nucleobase-containing small molecule metabolic process
